Organism: Caenorhabditis elegans
Source: WormEnrichr library Phenotypes WormBase 2018
Set type: genes associated with a phenotype

Genes (22):
mec-17, che-3, mec-18, mec-5, mec-10, mec-6, mec-1, unc-31, mec-7, des-4, R08B4.7, mec-3, dop-1, unc-86, mec-14, mec-9, mec-12, mec-8, alr-1, mec-15, mec-2, mec-4

Gene list: touch resistant WBPhenotype:0000456
